microtubule plus end polymerase activity
Caenorhabditis elegans, Gene Ontology annotations

Catalysis of the transfer of tubulin dimers to the plus end of a microtubule. The reaction is reversible depending on the availability of dimers.

Identifier: GO:0061863
Parent terms: is a transferase activity; is a catalytic activity, acting on a protein
Aspect: molecular function
Evidence codes: IBA biological aspect of ancestor; IEA electronic annotation

Genes annotated directly (3):
- zyg-9 (Zygote defective protein 9): enables, IEA; IBA
- F54A3.2 (TOG domain-containing protein): enables, IEA; IBA
- T08D2.8 (TOG domain-containing protein): enables, IEA
